G-protein coupled acetylcholine receptor signaling pathway (GO:0007213)
Danio rerio, FishEnrichr library GO Biological Process 2018

Set type: genes annotated to a Gene Ontology biological process

Genes (12):
- chrm1a (cholinergic receptor, muscarinic 1a)
- chrm1b (cholinergic receptor, muscarinic 1b)
- chrm2a (cholinergic receptor, muscarinic 2a)
- chrm2b (cholinergic receptor, muscarinic 2b)
- chrm3a (cholinergic receptor, muscarinic 3a)
- chrm3b (cholinergic receptor, muscarinic 3b)
- chrm4a (cholinergic receptor, muscarinic 4a)
- chrm5a (cholinergic receptor, muscarinic 5a)
- chrm5b (cholinergic receptor, muscarinic 5b)
- gna11b (G protein subunit alpha 11b)
- rgs8 (regulator of G protein signaling 8)
- si:ch73-151m17
